aortic valve disease
Rattus norvegicus, Alliance of Genome Resources disease annotations

A heart valve disease that is located in the aortic valve.

Identifier: DOID:62
Synonyms: aortic heart disease; aortic valve disorder; aortic valvular heart disease; aortic valvular heart disorder
Parent terms: is a heart valve disease; is a aortic disease
Child terms with annotated genes: bicuspid aortic valve disease (11); aortic valve stenosis (195); aortic valve insufficiency (2)
Evidence codes: IEA electronic annotation

Associated genes (6):
- Adamts19 (ADAM metallopeptidase with thrombospondin type 1 motif, 19): implicated via orthology, IEA based on Adamts19 (Mmu)
- Egfr (epidermal growth factor receptor): implicated via orthology, IEA based on Egfr (Mmu)
- Eln (elastin): implicated via orthology, IEA based on Eln (Mmu)
- Hey2 (hes-related family bHLH transcription factor with YRPW motif 2): implicated via orthology, IEA based on Hey2 (Mmu)
- Nos3 (nitric oxide synthase 3): implicated via orthology, IEA based on Nos3 (Mmu)
- Rbpj (recombination signal binding protein for immunoglobulin kappa J region): implicated via orthology, IEA based on Rbpj (Mmu)

Further genes annotated to more specific terms (203):
Acad9, Ace, Ace2, Acta1, Actb, Actbl2, Actc1, Actg1, Actg1l1, Adgrl4, Adm, Adrb1, Agt, Ahr, Alpk3, Ankrd1, Apob, Bambi, Baz1b, Bcl2, Becn1, Bud23, Cacna1c, Cacnb2, Calm3,
Capn2, Casp3, Casq2, Cav1, Cav3, Ccn2, Cd36, Cd40lg, Clip2, Cma1, Coa5, Coa6, Corin, Cox15, Cox6b1, Cox6b2, Cs, Csrp3, Ctf1, Cts7, Cts7l1, Cts7l2, Cts8, Cts8l1, Ctsj,
Ctsl, Ctsll3, Ctsm, Ctsml1, Ctsq, Ctsql1, Ctsr, Cyp1a1, Cyp1b1, Cyp2e1, Cyp4f4, Cyp4f5, Dlg4, Dnajc30, Dnmt1, Dsp, Edn1, Egr1, Eif4h, Elac2, Eno3, Enpp1, Ephx2, Esr2, Exoc5,
Fads2, Fhl1, Fhod3, Fkbp6, Flnc, Fnip1, Fto, Fzd3, Fzd9, Gata5, Gtf2i, Gtf2ird1, Gtpbp3, Hmox1, Hras, Hrasl1, Hspd1, Hspd1l1, Htr2b, Icam1, Igf1, Igf1r, Ighe, Il6, Jarid2,
Jph2, Klhl24, Klhl41, Kras, Lamp2, Lat2, Lgals3, Limk1, Limk2, Lmna, LOC102552318, LOC120101567, LOC120103152, Lox, Lztr1, Map1lc3a, Map3k7, Mbl2, Meis2, Mir210, Mir451a, Mmp1, Mmp1b, Mmp2, Mmp9,
Mtpn, Mybpc3, Myh13, Myh15, Myh3, Myh4, Myh6, Myh7, Myh7b, Myl10, Myl11, Myl2, Myl3, Myl7, Myl9, Myo6, Myoz2, Mypn, Ncf1, Ndufs2, Nexn, Nfatc1, Nkx2-5, Nmnat2, Nop2,
Notch1, Nppa, Nppb, Nppc, Nras, Nsun5, Ogt, Orai1, Orai2, Orai3, Pepd, Pkd1, Pln, Ppp3cb, Prkag2, Pth, Ptpn1, Ptpn11, Rcc1l, Retn, Rfc2, Rfc5, Robo4, Sco1, Sdhd,
Slc25a31, Slc25a4, Slc25a5, Slc25a5-ps11, Slc25a5-ps9, Smad6, Sp7, Src, Stim1, Stim2, Tcap, Timp2, Tnf, Tnfrsf11b, Tnnc1, Tnni3, Tnnt2, Tpm1, Trim63, Trmt5, Ttn, Tymp, Ucn, Vcl, Vdr,
Vwf, Wdr1, Xirp1
